Organism: Homo sapiens
Source: MSigDB 2026.2.Hs, Human Phenotype Ontology

Members (9):
COL18A1 CPLANE1 DHRS3 GLI2 INPP5E KIAA0586 PTCH1 SMO WNT7A

Set: HP_OCCIPITAL_MENINGOCELE
Occipital meningocele. A herniation of meninges through a congenital bone defect in the skull in the occipital region. [https://orcid.org/0000-0002-0736-9199]
Exact source: HP:0002436
